multicellular organismal development
Homo sapiens, Harmonizome dataset GO Biological Process Annotations 2015

The biological process whose specific outcome is the progression of a multicellular organism over time from an initial condition (e.g. a zygote or a young adult) to a later condition (e.g. a multicellular animal or an aged adult). (Gene Ontology, GO_0007275)

Link: http://amigo.geneontology.org/amigo/term/GO:0007275
Set type: biological process

Genes (408):
ACKR2 ACRV1 ACSBG2 ADA2 ADAD1 ADAM18 ADAMTS9 ADRA1B ADRA1D AFG2A AGFG1 ALX1 AMN ANGPTL2 ANO1 APOL2 ARHGDIB ARIH2 ARVCF ASF1B ASZ1 ATR ATRNL1 BANP BEX3
BHLHA9 BICC1 BMP1 BOLL BRME1 BST1 BST2 BTBD7 C14orf39 C6orf58 CACTIN CASZ1 CATSPER1 CATSPER2 CATSPER3 CATSPER4 CATSPERB CATSPERD CATSPERG CCHCR1 CCIN CCL17 CCSAP CD164 CDK13
CDK20 CEMIP2 CENPE CEP131 CFAP20 CFDP1 CHST2 CHURC1 CHURC1-FNTB CILK1 CIMAP1A CLC CLPTM1 CNOT1 COLEC11 CRABP1 CREG1 CREM CSF1R CSF3 CSRP2 CTNND2 CUX1 CYLC1 CYLC2
DAZ1 DAZ2 DAZ3 DAZ4 DAZL DCAF7 DDX1 DDX25 DDX4 DDX41 DGKD DIAPH2 DIP2A DKK2 DKK4 DLK1 DLX4 DND1 DONSON DOP1B DPPA5 DPY19L2 DRG1 DSPP DUSP22
DZIP1 EBF1 EBF3 EBF4 EDA2R EDF1 EDIL3 EDN3 EGFL6 EHF ELAVL1 ELF3 EMP1 EN2 ENC1 EPHA2 ERC1 ERG ERMARD EVI5 EYA3 EYA4 F2 FAM3C FAT3
FES FGD1 FGF1 FIGLA FLG FLII FLVCR1 FMN2 FOXL1 FRAT2 GADD45B GADD45G GALR2 GCM2 GGN GGNBP2 GMCL1 GNRH1 GNRH2 GNRHR GPR161 GPR65 GPX4 GRHL1 GTF2IRD1
H1-6 H1-7 HACD1 HELLS HEMGN HHAT HIC1 HLF HLX HMGA2 HMGB3 HMX1 HOOK1 HOXA1 HOXA10 HOXA11 HOXA9 HOXB1 HOXB2 HOXB7 HOXC12 HOXC6 HOXD13 HOXD4 HUNK
ID2 ID3 IFRD1 IGF2 IGSF10 INSL4 ITGB6 ITGB7 KAZALD1 KCTD15 KDM1B KDM5A KLF3 LBH LCLAT1 LDB1 LEFTY2 LENEP LEPR LIF LIMD1 LMO2 LMX1B LSM14A LSM14B
LTBP4 MAEL MAK MBNL3 MC1R MCL1 MEOX1 MEOX2 MICAL2 MINK1 MMP11 MNT MORC1 MOV10L1 MRAS MSL3 MST1R MTURN MUSK MXD1 MYCBPAP NANOS2 NANOS3 NELFA NFE2
NKX1-2 NKX2-4 NKX3-1 NLRP14 NME8 NOTCH2 NPAP1 NUDC NXF5 OBSCN ODF1 ODF2 ODF4 OLFML3 OSGIN1 OSM PAEP PAQR5 PAQR7 PAQR8 PAX5 PBXIP1 PCOLCE PDCD1 PDGFD
PDILT PDLIM7 PHC1 PHC2 PHC3 PHF3 PIM1 PIWIL1 PIWIL2 PIWIL3 PIWIL4 PKP1 PLCZ1 PLEKHB1 PLXDC2 PLXNA1 PLXNA3 PMCH POGK POMT1 PPDPF PPDPFL PRELID1 PRM1 PRM2
PROX2 PRR15 PRTG PSME4 PTP4A1 PTTG1IP RADIL RBBP7 RBM11 RBM19 RECQL4 REG3A RERE RHOXF1 RNF114 RNF17 ROR2 RPS4X RPS4Y1 RREB1 RS1 RTL1 RYBP SEMA3G SERPINF1
SFRP4 SHISA2 SHISA3 SIAH3 SLC22A16 SLC26A8 SLC2A14 SLC9C1 SLCO4C1 SORT1 SPATA16 SPATA19 SPATA2 SPATA20 SPATA24 SPATA6 SPATA9 SPDEF SPDYA SPESP1 SPIN1 SPMAP2 SPRED1 SPRED2 SPRED3
SPRY3 SPRY4 SSC5D ST6GAL2 STRBP SUCO SUFU TAF7L TBATA TBPL2 TBX21 TBX22 TBX4 TCFL5 TCL1A TCP11 TDRD1 TDRD12 TDRD6 TDRD9 TESMIN TGIF1 THPO TLE1 TLE5
TLL2 TMEM198 TMEM88 TNFRSF17 TNP1 TNP2 TP53 TPGS1 TPI1 TRERF1 TRIM54 TRIML1 TSHZ2 TSNAX TSNAXIP1 TSSK1B TSSK2 TSSK3 TSSK4 TSSK6 TUBD1 TXNDC2 TXNDC8 TXNRD3 UPK2
USP7 UTP14C UTP25 VANGL1 VCAN VENTX WDR18 WDR47 WIF1 WIPF3 WNT9A WNT9B ZAR1 ZBTB7A ZBTB7B ZFP41 ZFR ZGLP1 ZMYM3 ZMYM4 ZMYM6 ZNF256 ZNF260 ZNF267 ZNF3
ZNF45 ZNF521 ZNF541 ZNF7 ZNF74 ZNF875 ZSCAN2 ZSWIM9
